microRNA set: proteasome accessory complex
Species: Homo sapiens
Database: miEAA, miRPathDB GO Cellular component mature

microRNAs (3):
hsa-miR-331-3p, hsa-miR-186-5p, hsa-miR-324-5p
